# actin filament bundle organization

Organism: Drosophila melanogaster
Source: Gene Ontology annotations
Aspect: biological process
Evidence codes: IDA direct assay; IMP mutant phenotype

A process that results in the assembly, arrangement of constituent parts, or disassembly of an actin filament bundle.

Genes annotated directly (4):
- bnk (bottleneck): involved in, IDA PMID:24798734
- hts (hu li tai shao): involved in, IMP PMID:24677508
- IKKepsilon (I-kappaB kinase epsilon): involved in, IMP PMID:21316589
- Khc (Kinesin heavy chain): involved in, IMP PMID:24257625

Further genes annotated to more specific terms (22):
Actn, Csk, ctp, DAAM, ed, f, FER, Fim, IRSp53, jv, jvl, Mtl, Naus, Rac1, Rac2, Rho1, Sb, sn, Src42A, Src64B, Tm1, wash

Identifier: GO:0061572
Parent terms: is a actin filament organization
Child terms with annotated genes: actin filament bundle assembly (22); actin filament bundle distribution (1)
